# spastic ataxia 1

Organism: Xenopus laevis
Source: Alliance of Genome Resources disease annotations
Evidence codes: IEA electronic annotation

A spastic ataxia characterized by early-onset cerebellar ataxia, spasticity, pyramidal syndrome and peripheral neuropathy, has material basis in autosomal dominant inheritance of heterozygous mutation in the VAMP1 gene on chromosome 12p13.

Associated genes (2):
- vamp1.S (vesicle associated membrane protein 1 S homeolog): implicated via orthology, IEA based on VAMP1 (Hsa)
- vamp1.L (vesicle associated membrane protein 1 L homeolog): implicated via orthology, IEA based on VAMP1 (Hsa)

Identifier: DOID:0050772
Synonyms: spastic ataxia 1, autosomal dominant; SPAX1
Parent terms: is a autosomal dominant disease; is a spastic ataxia; is a hereditary spastic paraplegia
